Organism: Mus musculus
Source: Gene Ontology annotations
Aspect: molecular function
Evidence codes: EXP inferred from experiment; IBA biological aspect of ancestor; IDA direct assay; IEA electronic annotation; IMP mutant phenotype; ISO sequence orthology; ISS sequence or structural similarity

Genes annotated directly (6):
- Enpp1 (ectonucleotide pyrophosphatase/phosphodiesterase 1): enables, EXP PMID:11027689; EXP PMID:1647027; EXP PMID:23027977; IDA PMID:30356045; 4 more
- Dctpp1 (dCTP pyrophosphatase 1): enables, IDA PMID:19220460; IEA; ISO
- Enpp3 (ectonucleotide pyrophosphatase/phosphodiesterase 3): enables, IMP PMID:25692702; IEA; ISS; IBA; 1 more
- Nudt15 (nudix hydrolase 15): enables, EXP PMID:12767940; IEA; ISO
- Dhx9 (DExH-box helicase 9): enables, ISS; ISO
- Itpa: enables, IDA PMID:1914521; IDA PMID:7323947; IEA

Further genes annotated to more specific terms (3):
Dut, Nudt1, Nudt16

GO term: nucleoside triphosphate diphosphatase activity
Catalysis of the reaction: a nucleoside triphosphate + H2O = a nucleotide + H+ + diphosphate.
Identifier: GO:0047429
Synonyms: nucleoside-triphosphate diphosphatase activity; nucleoside-triphosphate diphosphohydrolase activity; nucleoside-triphosphate pyrophosphatase activity
Parent terms: is a pyrophosphatase activity
Child terms with annotated genes: dUTP diphosphatase activity (1); 8-oxo-7,8-dihydroguanosine triphosphate pyrophosphatase activity (2); dATP diphosphatase activity (1); 8-oxo-7,8-dihydrodeoxyguanosine triphosphate pyrophosphatase activity (2); dITP diphosphatase activity (2); dGTP diphosphatase activity (1); GTP diphosphatase activity (2); ITP diphosphatase activity (1); UTP diphosphatase activity (2); XTP diphosphatase activity (1); ATP diphosphatase activity (3); dCTP diphosphatase activity (1); 2-hydroxy-ATP hydrolase activity (1); 2-hydroxy-dATP hydrolase activity (1)
